microRNA set: SFRP1
Species: Homo sapiens
Database: miEAA, miRTarBase mature

microRNAs (28):
- hsa-miR-3150a-3p
- hsa-miR-1260b
- hsa-miR-206
- hsa-miR-504-5p
- hsa-miR-8089
- hsa-miR-1343-5p
- hsa-miR-146b-5p
- hsa-miR-4700-5p
- hsa-miR-744-5p
- hsa-miR-582-3p
- hsa-miR-328-3p
- hsa-miR-6791-5p
- hsa-miR-10a-5p
- hsa-miR-6825-5p
- hsa-miR-27a-3p
- hsa-miR-7153-5p
- hsa-miR-127-3p
- hsa-miR-146a-5p
- hsa-miR-6852-5p
- hsa-miR-4667-5p
- hsa-miR-3175
- hsa-miR-6763-5p
- hsa-miR-27a-5p
- hsa-miR-6878-5p
- hsa-miR-4292
- hsa-miR-335-5p
- hsa-miR-10b-5p
- hsa-miR-939-5p
